Gene set: cellular response to heat (GO:0034605)
Species: Caenorhabditis elegans
Database: WormEnrichr library GO Biological Process AutoRIF Predicted zscore
Set type: genes predicted for the term from their co-expression with genes already linked to it

Genes (200):
frm-3 unc-103 marc-5 rpi-2 dep-1 kpc-1 nrx-1 unc-41 camt-1 wdfy-3 aat-5 nhl-3 che-12 plx-2 Y43F8C.3 magi-1 mig-39 F28C1.3 F10E7.9 spc-1 glb-25 jnk-1 gpa-7 ckr-2 trk-1
gar-2 sma-9 ZC443.3 tpa-1 cfi-1 pde-3 rgs-6 syg-1 nep-21 vhp-1 lgc-39 unc-104 zag-1 unc-9 toe-4 unc-13 K09F5.6 amt-3 dop-2 Y54G2A.26 mgl-3 unc-16 gpb-1 F25F8.1 C29H12.6
tba-5 unc-1 VM106R.1 unc-14 bug-1 tax-6 F20D6.8 lev-10 unc-51 rpm-1 twk-2 tom-1 zig-5 fmil-1 zfp-1 cab-1 mef-2 jac-1 C03H5.6 ptp-3 rpy-1 unc-7 unc-73 gbb-1 mpz-1
egl-10 T28D6.4 F32B5.7 dgk-5 lin-59 H01G02.3 nep-26 unc-64 ilcr-1 cmk-1 Y97E10AR.1 dip-2 frm-8 seb-3 dop-5 nhr-40 unc-2 pdfr-1 nep-11 pde-1 dmsr-1 F53C3.6 egl-8 K02A6.3 Y64G10A.7
aex-3 cpna-5 ncx-4 unc-44 Y39G10AR.11 zfh-2 prhg-1 B0198.3 T13H5.1 exp-2 klc-2 ccb-1 nca-2 DH11.5 nlr-1 eat-4 H10E21.5 ida-1 nhr-1 F54C8.6 olrn-1 xbx-5 zoo-1 tbc-8 ZK287.1
madd-2 pitp-1 F21D12.3 unc-108 cdka-1 sup-37 F53C3.5 sad-1 hlh-30 mapk-15 gfrl-1 F33G12.6 plc-1 dgk-3 jip-1 mfsd-6 dyn-1 kvs-3 nlp-14 nssp-70 jph-1 hif-1 unc-18 lin-14 unc-80
dmsr-8 nlp-8 daf-5 rbf-1 pde-4 slo-1 R06C1.6 gpcp-1 max-1 glb-24 F26F12.3 arcp-1 rig-3 kcnl-1 M03C11.1 unc-70 K05F1.6 ndrr-2 abts-3 ZC581.9 sipa-1 ckk-1 F28E10.1 W03G11.4 inx-1
egl-2 hda-4 trp-2 T12A7.2 ctbp-1 pef-1 qui-1 unc-36 cest-19 unc-53 rimb-1 syd-1 ptl-1 dgk-1 nhr-6 arrd-6 miz-1 cha-1 nrsn-1 nhr-88 unc-79 ptp-1 unc-10 glc-3 M02E1.1
